Transcription factor: IRF2 (interferon regulatory factor 2)
Species: Homo sapiens
Database: ChEA3 tissue library, upper GI
Content: genes co-expressed with the factor in samples of this tissue

Co-expressed genes (300):
Z83313.1, USP9YP12, AC011742.5, RPL17P3, SNRPD2P1, RPL30P3, LL0XNC01-116E7.5, RP11-508N12.3, RP11-45P15.2, GS1-184P14.2, RPS3AP23, PPIAP13, RP11-466F5.9, PCDHB15, GNB3, RP11-290L7.3, RP11-259P15.1, AC005019.2, CTC-209L16.1, RP11-169K16.8, RPL14P3, RPS23P7, RPSAP10, C18orf63, CCDC85A,
NT5C3AP1, RP11-468H14.1, RP11-330L19.1, ACSS3, USP9YP30, TMPRSS15, EEF1B2P4, RPL7AP33, TMEM52, FNDC9, RPL31P28, RP1-278E11.3, TRAM1L1, ANAPC10P1, RP11-6K23.1, CDADC1, RP4-791K14.2, LAG3, SUFU, RP11-417J1.3, NFIL3, ZNF469, EEF1A1P17, TRIM60, RP4-612B15.2,
SHOX2, ACBD4, RPL10AP1, AC005363.9, RPL35A, TOP3A, APBA2, RPS16P8, NAP1L1P3, RP11-1267H10.2, GLP2R, LCMT1, PEX7, TMEM42, SLITRK3, LL0XNC01-116E7.1, RP11-330L19.2, RPS24P8, AP000350.6, USP7, XXBAC-B444P24.10, PCDHA11, AMD1P4, RP11-3K24.1, RPL11P5,
FOXP3, HSPD1P1, RP11-175P13.3, RHCE, NFKBIB, RPL7P23, CTB-159G17.3, AC107983.4, FPGT, B3GALNT1P1, RP11-44D5.1, INTS5, RGS20, HCN2, CCNB1IP1, PTPN20, C19orf38, RPS29, RP11-244J10.1, ACTR3BP2, HRH3, CTD-2666L21.2, KAT8, C11orf96, SLC25A20,
RPL21P136, MTCYBP28, ANKS1B, CATSPER3, TAFA5, EBF3, LMBRD1, RP11-796G6.1, AC092798.2, RP11-763B22.11, RP11-597G23.1, RP11-22C11.1, CDPF1, FAM218A, CCDC28A-AS1, S100A1, DBI, ZNF229, ZNF117, PMS2P1, PRDM6, SMIM20, CTD-3193K9.1, PLEKHM3, NPM1P46,
PPP4R1L, DDX53, HS1BP3, POU6F2, RP11-313E4.1, RP11-349N19.2, GPN3, APAF1, RP3-417G15.1, STX4, YBEY, PLCD4, POLR2J, NR4A3, KLF6, SERBP1P1, FAUP1, RP11-333E13.2, RP11-299J3.6, JUNB, CTAGE7P, CCT4P2, RP11-452N17.1, AC008753.3, SNAI1,
IER2, RP11-157L3.11, TMEM35B, PRSS37, RP11-301G23.1, GNA14, TMEM179, COL9A1, MZB1, NDUFA8, ZNF668, RELL2, DNALI1, ZNF597, LRRC39, NACAP7, NUAK2, PIAS1, BRME1, PCGF2, NSMCE1, RPL26P35, TRPV1, MRFAP1, RP11-122G18.7,
HMGN2P15, RP11-864G5.1, ZNF324, TRIL, CCDC28A, H2BC20P, RP11-360D2.2, SLC13A1, ZNF416, STEEP1, NAPSA, RPL21P28, AC105052.1, REPS1, RPL37P2, RP11-1109M24.14, PALS1, UBALD2, COA5, RP13-585F24.1, CALN1, CES5AP1, S1PR3, RP11-358N4.3, ODR4,
DCUN1D4, NFATC1, USP30, OVOS2P, NEUROD4, ATP5MJ, ANKRD20A4P, SPINK14, ECEL1P2, RPS7P9, DDX50, MTIF3, CIAO2B, AC093716.1, C19orf12, AC104534.3, SCFD2, ZNF212, C10orf71, RPL7P6, GTF2IRD1, NDUFB5, XYLB, PNPT1P1, RP13-16H11.9,
RPS27, RP11-5P22.1, TESPA1, RPS26P13, OSER1, AC092610.12, RP11-144L1.8, CASQ2, RP11-959F10.4, ST13P20, ZNF90P3, RP11-50D9.1, RP3-334F4.2, ZNF398, ARHGAP42, RP11-705C15.2, TTLL9, KRABD1, RAB39A, DCLRE1CP1, PCDHA7, GMNN, DYNLT3P1, RP11-134F2.8, PPP1R14BP3,
DAGLB, RP11-253E3.1, RP5-849H19.2, POLR1F, DOK5, CTD-2270N23.1, H2BC15, CTD-2290C23.2, PIGW, PATE4, RP11-697N18.1, AC108463.2, PDE1C, AKR1B1, LRRC55, CTD-3092A11.3, TLE2, EXOC1, AC013429.5, CH507-9B2.3, C16orf54, MRPL43, ZMYM1, RP11-367G18.2, SOX4,
DDX52, ERC2, MRPS26, SOCS3, RPS6P25, RP11-592N21.1, LOXL2, CTD-2571L23.9, RPL34P26, VSTM2B, EEF1A1P8, RPS8P3, HSP90AA2P, UBE2I, RP11-63K6.4, TMEM11, RP11-304F15.5, GATD3, NLE1, UBE2L6, ZNF385B, IAH1, CLYBL, CTD-2073O6.1, EEF1A1P9
